Organism: Homo sapiens
Source: GTRD 20.06
Method: at least one ChIP-seq meta-cluster of the factor in the promoter, -1000 to +100 bp from the transcription start site

Bound genes (38):
- AC114271.1
- ACSL3 (acyl-CoA synthetase long chain family member 3)
- ARL8A (ARF like GTPase 8A)
- ENSG00000234193
- ENSG00000248235
- ENSG00000248942
- ENSG00000254929
- ENSG00000258048
- ENSG00000267595
- ENSG00000270244
- EWSAT1 (Ewing sarcoma associated transcript 1)
- GM2A (ganglioside GM2 activator)
- IL32 (interleukin 32)
- KLHL27 (kelch like family member 27)
- LINC01638 (long independently transcribed non-coding RNA 1638)
- MAD1L1 (mitotic arrest deficient 1 like 1)
- MARVELD1 (MARVEL domain containing 1)
- MTFMT (mitochondrial methionyl-tRNA formyltransferase)
- NCAPG (non-SMC condensin I complex subunit G)
- NUP155 (nucleoporin 155)
- PCGF2 (polycomb group ring finger 2)
- PDIA5 (protein disulfide isomerase family A member 5)
- PDLIM2 (PDZ and LIM domain 2)
- PPM1E (protein phosphatase, Mg2+/Mn2+ dependent 1E)
- RGMB (repulsive guidance molecule BMP co-receptor b)
- RGMB-AS1 (RGMB antisense RNA 1)
- RND1 (Rho family GTPase 1)
- RRN3P1 (RRN3 pseudogene 1)
- SDC4 (syndecan 4)
- STAT6 (signal transducer and activator of transcription 6)
- TBC1D23 (TBC1 domain family member 23)
- TINAGL1 (tubulointerstitial nephritis antigen like 1)
- TMC5-AS1 (TMC5 antisense RNA 1)
- TTC1 (tetratricopeptide repeat domain 1)
- TTC23L (tetratricopeptide repeat domain 23 like)
- Y_RNA
- ZMIZ1 (zinc finger MIZ-type containing 1)
- ZMIZ1-AS1 (ZMIZ1 antisense RNA 1)

Factor: ZNF530 (zinc finger protein 530)
